integral component of endoplasmic reticulum membrane (GO:0030176)
Caenorhabditis elegans, WormEnrichr library GO Cellular Component 2018

Set type: genes annotated to a Gene Ontology cellular component

Genes (46):
- abu-1 (Activated in Blocked Unfolded protein response)
- cnx-1 (Calnexin)
- der-2 (Derlin-2)
- dhcr-7 (7-dehydrocholesterol reductase)
- dolk-1 (dolichol kinase)
- elo-1 (Long chain fatty acid elongase 1)
- elo-2 (Long chain fatty acid elongase 2)
- elo-3 (Putative fatty acid elongase 3)
- elo-4 (Putative fatty acid elongase 4)
- elo-5 (Long chain fatty acid elongase 5)
- elo-6 (Long chain fatty acid elongase 6)
- elo-7 (Elongation of very long chain fatty acids protein)
- elo-8 (Elongation of very long chain fatty acids protein;Very-long-chain 3-oxoacyl-CoA synthase)
- elo-9 (Elongation of very long chain fatty acids protein)
- ergi-2 (Endoplasmic reticulum-Golgi intermediate compartment protein 2)
- ergi-3 (Endoplasmic reticulum-Golgi intermediate compartment protein 3)
- F26F2.7 (Protein TAPT1 homolog)
- F44B9.5 (Lipid droplet-regulating VLDL assembly factor AUP1 homolog)
- F53B1.2 (Sphingomyelin synthase-related 1)
- fat-6 (Delta(9)-fatty-acid desaturase fat-6)
- fce-1 (CAAX prenyl protease 1 homolog)
- fce-2 (CAAX prenyl protease 2)
- fitm-2 (Acyl-coenzyme A diphosphatase FITM2)
- hpo-8 (Very-long-chain (3R)-3-hydroxyacyl-CoA dehydratase hpo-8)
- hut-1 (UAA transporter)
- imp-1 (IntraMembrane Protease (IMPAS) family)
- imp-2 (Intramembrane protease 2)
- imp-3 (IntraMembrane Protease (IMPAS) family)
- ire-1 (Serine/threonine-protein kinase;non-specific serine/threonine protein kinase)
- marc-6 (RING-type E3 ubiquitin transferase)
- mom-1 (Protein-serine O-palmitoleoyltransferase porcupine)
- nstp-1 (UAA transporter)
- nstp-2 (UDP-xylose and UDP-N-acetylglucosamine transporter)
- pigg-1 (GPI ethanolamine phosphate transferase 2;GPI ethanolamine phosphate transferase 2 C-terminal domain-containing protein)
- pign-1 (GPI ethanolamine phosphate transferase 1)
- pst-1 (Adenosine 3'-phospho 5'-phosphosulfate transporter 1)
- pst-2 (Adenosine 3'-phospho 5'-phosphosulfate transporter 2)
- R10E4.9 (Very-long-chain (3R)-3-hydroxyacyl-CoA dehydratase)
- ret-1 (Reticulon-like protein)
- sec-12 (WD_REPEATS_REGION domain-containing protein)
- seip-1 (Seipin)
- sms-1 (Phosphatidylcholine:ceramide cholinephosphotransferase 1)
- sms-2 (Phosphatidylcholine:ceramide cholinephosphotransferase 2)
- sms-3 (Putative phosphatidylcholine:ceramide cholinephosphotransferase 3;Sphingomyelin synthase-like domain-containing protein)
- sms-5 (Sphingomyelin synthase-related 2)
- spcs-1 (Signal peptidase complex subunit 1)
